Disease: Alopecia, Androgenetic, 1
Species: Homo sapiens
Database: DisGeNET, all sources
UMLS: C4049090
Class: Disease or Syndrome

Score 0.1 to 0.3 (39):
- RUNX1 (RUNX family transcription factor 1)
- EBF1 (EBF transcription factor 1)
- FGF5 (fibroblast growth factor 5)
- EIF3E (eukaryotic translation initiation factor 3 subunit E)
- IRF4 (interferon regulatory factor 4)
- MAPT (microtubule associated protein tau)
- MKLN1 (muskelin 1)
- OPHN1 (oligophrenin 1)
- SRD5A2 (steroid 5 alpha-reductase 2)
- TBX15 (T-box transcription factor 15)
- SSPN (sarcospan)
- SLC14A2 (solute carrier family 14 member 2)
- FAM53B (family with sequence similarity 53 member B)
- EMC2 (ER membrane protein complex subunit 2)
- HDAC9 (histone deacetylase 9)
- EDAR (ectodysplasin A receptor)
- FAF1 (Fas associated factor 1)
- DKK2 (dickkopf Wnt signaling pathway inhibitor 2)
- KLF15 (KLF transcription factor 15)
- MEMO1 (mediator of cell motility 1)
- MRPS22 (mitochondrial ribosomal protein S22)
- THADA (THADA armadillo repeat containing)
- WNT10A (Wnt family member 10A)
- LRMDA (leucine rich melanocyte differentiation associated)
- DPY30 (dpy-30 histone methyltransferase complex regulatory subunit)
- GORAB (golgin, RAB6 interacting)
- DRAIC (downregulated RNA in cancer, inhibitor of cell invasion and migration)
- CIROZ (ciliated left-right organizer protein containing ZP-N domains)
- SPPL2C (signal peptide peptidase like 2C)
- OFCC1 (orofacial cleft 1 candidate 1 (pseudogene))
- LINC00670 (long independently transcribed non-coding RNA 670)
- KANSL1 (KAT8 regulatory NSL complex subunit 1)
- RSPO2 (R-spondin 2)
- MAPT-AS1 (MAPT antisense RNA 1)
- LINC01432 (long independently transcribed non-coding RNA 1432)
- ARL17B (ARF like GTPase 17B)
- HOXD-AS2 (HOXD cluster antisense RNA 2)
- MKLN1-AS (MKLN1 antisense RNA)
- GORAB-AS1 (GORAB antisense RNA 1)
